# KLF17 human tf ARCHS4 coexpression

Organism: Homo sapiens
Source: Enrichr library ARCHS4 TFs Coexp
Set type: genes whose expression correlates most with the named gene across public RNA-seq samples
Resource: http://amp.pharm.mssm.edu/archs4

Genes (299):
MAPRE1, MAGEA2, TRIM75, RSPH10B, SOX15, PDCL3, AC009060.1, AC008810.1, CCNQ, AC004386.4, PRAMEF4, AL135745.1, FBXO5, FOXR1, RP3-454G6.2, SPATA2, RP13-492C18.2, IL17B, OOEP, ZP4, POLR1G, HNRNPCL1, ZNF581, H1-7, RP5-928E24.4,
TRIM60, OVOL2, TIMM8A, ZAR1, OR51B5, AC009022.1, RP11-561N12.2, MED26, PRAMEF5, RBMY1J, VN2R19P, PRAMEF9, TPTE, ZNF280A, PTGR3, BTN1A1, EIF4A3, PRAMEF8, NOC2LP2, TPRX1, CCNB1, TEX19, ZNF668, AC017081.1, SLC6A5,
C12orf43, HNRNPCL3, RP11-1137G4.4, ELOBP2, AF111168.1, RP11-347H15.5, TCF24, AURKC, ORC6, KAT7, SIAH1, DPPA2, BIK, ALPG, CTB-25J19.1, KHDC1L, PRAMEF25, MTCO1P42, SPMAP2, NIP7, SSX6P, RNF125, GINS3, DPPA3P2, TOPORS,
TRIM51BP, DCLRE1B, DUSP18, C1DP2, SNAI1P1, TRIM61, RFPL1, ZNF716, ZIM3, MAGEB3, TSPYL6, AC017081.3, GIP, CCNA1, CXorf49, NRBF2, AL022067.1, GPATCH3, CCDC178, SNAI1, GDF9, ZNF679, ZNF597, CFAP58, HYLS1,
WDR45, AC012512.1, DLEU7, YPEL2, ESS2, DNAJC15, ZSCAN5B, TP53TG3D, PRAMEF20, GFOD1, FMR1NB, PRAMEF15, SSX2B, TMEM92, RNF113A, ZNF830, LEUTX, PRAMEF19, AL136097.1, PABPN1L, RFPL4A, ISY1, PRAMEF22, RRM2, FAM151A,
NUFIP1, DUSP12, DPPA5, NPM2, RFPL4AL1, DCP1A, ELOF1, TRIM53AP, ZNF689, RP11-544M22.13, SAP18, LHB, ZSCAN5C, AMD1, TOPAZ1, LIAS, TAFA3, KHDC1, ATG14, AC026248.1, RP11-341D18.2, PRAMEF27, DBR1, HSF2BP, RP11-154D6.2,
MBD3L2, PKD1L3, MED6, ZNF479, NAA11, EOLA2, ABCF2, AC078899.3, TGS1, TBPL1, PRAMEF18, PRSS58, ZNF707, FRAT2, ULK2, KHDC3L, GATA6, CENPA, ACTL8, MFSD2A, VCX3A, AC004813.1, RPSAP3, RHOXF2, CUL2,
MSRA, BRDT, HNRNPCL2, FKBP6, SERTAD1, DUXA, NANOGNB, HDGFL1, ZNF736P9Y, ZNF394, PRAMEF1, AC136612.1, BZW1P2, SNAPC2, MAJIN, DDI2, RBMY1A1, RHEBL1, KLHL11, PRAMEF14, OR11K1P, ALG1L15P, RP11-402P6.12, GEMIN8P4, TAF4B,
AC073333.1, RP11-24B13.2, AC226119.4, ZNF735, ABCC6P1, UQCC4, METTL21A, TP53TG3F, ZNF705G, EIF4E1B, RP11-554D14.4, ZNF723, RP11-257K9.8, ARL4D, RP11-20I20.1, AKAP8, TOR1B, CXorf49B, RP11-1217F2.22, AC133551.1, RP11-432M8.17, CEP85L, SSX4, NFATC2IP, CDR2,
LARP1B, OOSP2, ZNF705D, NUBPL, PRAMEF6, RPF1, EID3, MBD3L3, PRPF38A, MT-ND1, DMRTB1, KHDC1P1, ZNF728, BECN2, FAM53C, HHLA2, ARGFX, MAGEA6, GTF2F2, YY1, DUXB, PRAMEF11, ISG20L2, ZNF534, LYPD4,
TAS1R1, PRAMEF26, RFPL4B, ZNF296, RP11-265D19.6, TPRX2, NAALADL2, NOL9, CPEB1, MAGEA12, PRAMEF17, SSX2, RP11-409C19.2, SSX4B, ATP1B3P1, NGDN, PHAX, AC005682.6, TRIM43, PRAMEF12, SLC35E4, UBE2C, GPATCH4, MEIKIN, HNRNPCL4,
YRDC, ATG5, DIS3L, ZSCAN4, DPPA3, FBXL12, CCNE1, RHOXF2B, SPMIP9, MKRN4P, SERTAD3, ATP5PBP7, B3GNT7, TEX13D, ATG3, SNUPN, CLP1, C2CD3, MFAP1, AC109486.1, DPRX, FAM162B, ZNF333, RP11-402P6.15
